nephritis
Homo sapiens, Harmonizome dataset DISEASES Text-mining Gene-Disease Association Evidence Scores

Set type: disease
Association: gene-disease associations from automated text-mining of biomedical literature
Measurement: association by text-mining

Genes (996):
CD79A, THY1, ALB, PRTN3, MPO, NPHS2, LRP2, ACE, NPHS1, PLA2R1, TRIAP1, TGFB1, FN1, SPG7, SYNPO, ACTN4, C3, CD4, COL4A3, CCL2, FBXL20, CYCS, CFP, EDA, LYZ,
MYH9, PIGN, ICAM1, C1GALT1C1, MPV17, HSP90AA1, B2M, C1GALT1, CD2AP, TNF, CD68, REN, IL1B, COL4A5, CR1, CFH, TRPC6, SLK, PCNA, CABIN1, APOL1, PLA2G1B, FCGR2A, INF2, CFHR5,
SERPINB7, PTPRO, TNFSF13B, IL6, COL4A4, RARA, PDGFB, UMOD, VCAM1, TINAG, WT1, TLR7, FTH1, LCN2, FCGR2B, TLR9, CFB, GNS, PLG, AGT, CSGALNACT1, CRP, PIGA, CD40LG, HLA-A,
SPP1, HLA-DRB1, CD44, C1S, SERPINE1, CFI, C4A, SELP, CCR2, PTPRU, SDC2, CD40, C5AR1, FOXP3, FCGR3B, NID1, MIF, F3, SCGB1A1, CCR5, CD55, FTL, CD46, TF, TLR3,
IL10, LYN, SEBOX, RAPGEF1, POMC, H2AC20, H2AC19, H2AC18, CXCL10, IFNA1, IL2, CD19, SOD2, TNFRSF12A, CTLA4, MME, COX5A, HBE1, PTH, ST6GALNAC2, CTSG, HLA-B, CCL5, MYO1E, CFHR3,
CCN2, SELE, DCN, MMP2, CST3, EDN1, IL1A, CXCR3, CD59, CSF1, IL4, MMP9, SMAD2, AGTR1, CD5, IL2RA, ITGA4, NR3C1, CCL3, HLA-C, AZU1, PPIG, NT5C, DNASE1, LTF,
IL1RN, ALPL, ALPG, ALPP, CD276, NPPA, TIMP1, CD80, IL17A, HMGB1, CDSN, THBD, PDGFD, HAVCR1, C1R, FGF2, CAT, CXCR5, TNFRSF1B, NOS2, MUC20, BPI, SMPDL3B, ATP12A, ATP4A,
C2, RNASEH2A, CXCL16, MYD88, SKA1, VWF, BABAM1, JUN, PIGR, F12, ADM, ACTG1, SERPINC1, VEGFA, FMN1, CFHR1, CPN1, TNC, ACTB, C1QA, IL36A, DNTT, FCGR3A, ITGAM, BGN,
CSN1S1, TSPO, RAG1, SERPINF2, TLR4, HLA-DQA1, MASP1, CR2, PLCE1, HLA-DQA2, CXCL13, NOS3, CXCL8, ITGAL, TBXAS1, CDKN2A, PTGS2, LAMB2, MIR192, PDGFA, FOXG1, CCR1, C1QC, CES5A, AFF2,
GAS6, TFRC, CRYZ, STAT3, DECR1, SMARCAL1, PTPRC, ALOX5, CX3CR1, FASLG, LCA10, DCLK3, SMAD7, LAMP2, CRYGN, FCGRT, CDK2, PLAU, CASP3, CUBN, TNFRSF1A, IGHA1, S100B, CXCL9, F8,
NAGA, IL18, FCGR1A, SNRNP70, RIGI, HBA2, TLR2, EZR, CMA1, CD86, AXL, SELL, FBRS, F2, UBC, INS, STAT4, HIKESHI, ARGLU1, GAPDH, TSLP, SKA2, GLB1, CD34, RPS27A,
TBX21, HP, KIRREL1, SMAD3, PLAT, ELANE, ACTN1, MTOR, ITGB2, CXCL1, THBS1, HPR, NELFCD, HBEGF, CD209, PPARG, AKT1, SERPINB8, OR1L6, RBMS2, MN1, SEC61G, HORMAD2, MBL2, APOH,
F5, PTAFR, C3AR1, TBX1, ADAMTS13, CENPV, ILK, CCL13, CARD17P, KNG1, GPX4, PCLAF, SRRM2, KLK1, NPHP1, UBB, TNS2, RBMS1, FCN2, NFKBIA, EDNRA, GPX5, ETS1, GALK2, C6,
CLU, TGFBR2, AQP2, STAT1, CD72, VSIG4, NOS1, CX3CL1, APCS, GPX1, HLA-DQB3, TNFSF12, STK16, SYK, HERC3, APOB, IFNA2, BMAL2, AMBP, FANCB, TG, IRF5, ERVW-1, ICAM3, PPBP,
ENPEP, HMOX1, CCL4, GATM, GALNT2, PPP4R1, LRPAP1, CDKN1B, IL27RA, LPA, PF4, PDXP, BCR, LDLR, TRAC, CD1C, SHROOM3, TNFSF13, HBA1, FOS, CCL20, C1QB, CD1D, ANXA5, PGM1,
ACE2, MTG1, MCAM, IL18BP, LCAT, CLCN5, PODXL, CFD, OAT, GZF1, KLKB1, DPP4, CD69, APOE, GUSB, F2RL1, TGFB3, NDUFA5, F13A1, PDGFC, PLEKHH2, TIMP2, APOL2, CD8A, HLA-DQB1,
DDN, PDSS2, SNRPD1, TNFSF4, LTA, CSF2, LCK, IRF1, ASGR2, AVP, MST1, TJP1, TP53, BTK, GSTA1, HLA-DRB4, SERPINA4, FCAR, FYN, LAMC1, APRT, CXCR6, FCAMR, ASGR1, CXCL11,
CLEC4C, BAX, CP, PDCD1, LILRA6, TUB, GSTA3, GSTA2, GJB6, GADD45G, GSTA4, PRF1, ACTL7B, TLR1, TAGLN, CCR6, NES, NFE2L2, NOTO, TNIP1, GATA3, BSX, CD22, SERPINB1, TAS2R30,
PAX2, CDKN1A, CXCL2, GOT2, APOA1, SFMBT1, AICDA, NAA50, SIGIRR, FUT4, CFHR4, CDH1, PON1, APPL1, CCND1, LRSAM1, ALG10, PTPN6, TFPI, AKR1B1, CCNI, MGAM, GCA, SNRPB2, AIM2,
IL23A, CXCL12, SRC, CLDN1, SPARC, RCC1, CASP8, NFKBIB, ANGPTL4, RO60, PER2, CLDN7, HPSE, MEFV, HMGA2, BLK, CYP11B2, TNFRSF6B, TLR8, SCLY, CD300LG, GC, RAF1, MMP12, HSPG2,
NPB, MAPK8, MIR148B, ZFYVE9, GGT1, TRIM21, PLA2G4A, SNRPA, AGER, SH2D1A, IGSF5, FGD1, HLA-E, EGR1, ATP6V1G2, ACP3, NRP1, VCL, KLF15, SEMA4D, PIAS2, CSF1R, BMP7, POU2AF1, SKA3,
PLEKHA2, HLA-DPB1, CTSB, MMP7, RTF1, LGALS1, MBTPS1, ZHX1, PGF, IL6R, MMP16, PTGIR, FCRL4, FDCSP, FAN1, KL, NLRP3, SGK1, NLN, DYNLT1, PDGFRB, FGF1, HERC4, NCAM1, PER1,
ACTL7A, TMEM39A, SERPINB6, ZMIZ1, FBLL1, MMD, IL13, RAMP2, SERPING1, NPHP4, MRC1, MGP, LTA4H, COL4A6, HIF1AN, MRAP, SMAD6, BCL2, UBE2W, CCN3, TGFB2, KIR2DL3, DNAH8, TAAR8, IGHV4-34,
RDX, CD27, ELMO1, KLF10, LGALS3, NFKBID, TBX20, MARS2, ADAM19, PROCR, NKG7, IL5RA, APOL3, LAMP3, TGFBR1, ALG13, SLC9A2, IFNB1, MB, JAK2, MMP3, SNRNP200, SLC9A3, CYP1A1, H2AC7,
H2AC14, P3H4, ENO1, H2AZ2, CD163, H2AB2, MACROH2A2, H2AB1, H2AJ, H2AC12, XKR6, EDN3, SNX16, ANKS6, H2AC17, PFN1, GZMB, SCO1, F10, CDKN1C, SLC9A1, KIRREL2, HPX, H2AC4, H2AC8,
TRAF6, HSPD1, MECOM, MMP1, OTUB1, TTR, MEP1B, P2RX7, ANXA7, C1orf174, CTSD, FCGR2C, H2AC11, MAPK1, OGN, SCARB2, NPNT, TMPRSS13, SORD, RND3, COQ2, AMOTL1, ASAP1, POLR3D, HDAC11,
SLC22A9, KCNK5, CYP1A2, THEM5, MFF, JUND, SLC22A8, SLC22A11, ARNT, BCAM, NQO1, SULT1A1, SLC7A6, LRRC4C, UAP1, GABRE, ITGAX, MKNK1, ATP5PO, CDC27, ITGA3, TTK, HIPK2, HRC, TMSB10,
HSP90B1, LMX1B, MAPK13, SLC22A6, AOC3, BLOC1S4, C4B, BORA, SESN2, EBI3, CLCA2, NEUROD1, SLC22A17, PLXNB1, CRHBP, FMN2, IL17RA, GSTT1, GSTT4, HLA-G, HPGDS, NCK1, PLCH2, ADRA1D, IFI27,
ENAH, LEO1, TMEM245, NASP, DDX5, MDH2, GSTM1, BHLHE22, MDH1, TRIM46, ASPH, VWCE, VASN, DPF2, LAMA1, INHBA, ICOSLG, AFM, LEMD3, CDK5RAP1, JAG1, NGDN, FRAT1, MDK, PDLIM2,
DPAGT1, PGA3, PGA4, SNX3, MX2, THBS2, AKR1C2, WIPF3, ANPEP, CYP3A4, SPATA21, PLCG1, PLXNA1, HIF1A, NR2E1, NLRP5, CASR, LZTS1, SNF8, ARHGAP24, ETHE1, SDK1, DUOXA1, MAP3K13, C5,
DDR1, MAFB, NUCB2, HAT1, SCG5, SLC5A3, BCO1, EMC3, UBE2Q2, NXF5, IQGAP1, CYP2D7, SMCP, OPTN, ADIPOQ, HSPB6, IGH, RNF34, SERPINB9, ETV4, MAP3K12, PDSS1, ERF, WAS, CTNNAL1,
DCAF7, NRP2, ARHGEF2, EYA1, PFN4, GZMK, IRX2-DT, DGCR6, PLA2G2A, PPOX, HRH2, PREB, CD180, MNT, EPHA1, TFDP2, P2RY6, WTIP, SLC9A5, LY75, HHAT, MXI1, XDH, BAIAP2, CMIP,
MLEC, PFN2, PIK3C2A, SLC9A9, KRT83, SIK1, KLRG1, YWHAE, SALL2, PLAUR, IGHV1-2, MAL, ATP6AP1, RRM1, SIX5, TPM1, ALAD, TPSG1, LIG3, NAT8, MAP3K11, PRKG1, CD151, TNNT1, ZNF266,
SPN, ESPN, LPL, EFNB1, GSS, CD5L, CFHR2, EOMES, P2RY11, PPAN-P2RY11, ARPP21, LHX1, THEM4, ACTA1, COL8A1, MTMR3, KRT8, FGA, PGC, COL14A1, CERS2, TPT1, CSNK2B, CSN3, PIP5K1B,
POLB, EPAS1, APEH, RAB23, IGHMBP2, SLC52A3, SLC3A1, USP2, TSPAN8, MX1, SIX1, CNOT2, RALA, VLDLR, ECT2, CELA1, MUCL1, NIN, ROBO4, HLA-DRB5, KCNN4, BCL2L11, KAT2B, SLC9A6, DDIT3,
TLR6, TNFRSF13B, CYB5A, PRAMEF9, QPRT, AGTRAP, PAGE5, TSKU, ADD1, LMAN1, CENPS, NOTCH1, AMELY, ASCC3, RORC, ACVR2B, ARHGAP35, GSTP1, RAP1GAP, NTRK1, SPO11, PDE4A, KRT3, CAPNS1, DNAI1,
TFR2, CNTN4, AMELX, SLC3A2, CD48, TALDO1, SLC7A9, SEMA3A, MMP14, XPR1, SHC2, INVS, MASP2, PSMB9, RBP4, BEST3, CDC42, WDFY2, DVL1, GPT, REXO1L1P, DPEP1, PIAS1, PARK7, BMPR1B,
TRPM6, NBPF1, DSE, PXK, ANK3, SDC4, CYP2C19, CLDN16, NOTCH2, LACTB, PLA2G10, MGAT4C, DNMT3B, CKM, RPS6KA5, NOTCH2NLA, CAMK2B, DAG1, WDR11, COL8A2, ZYX, CD47, SZRD1, SLC25A20, CYP7A1,
ITGAV, FCN1, IGLL1, P2RY2, MYB, WNT10A, EFEMP1, HAND2, ERC1, MACROH2A1, CSRP3, RHD, OR10A4, STOM, DNM2, PLA2G7, MAP3K7, COX4I1, TREX1, VAPA, PDE5A, CDIPT, NPR1, FSCN1, TLR5,
GUCY2C, HNRNPK, SERPINE2, PIAS3, LBR, F2R, CYP2D6, SERPINH1, POP4, PER3, MIR217, CSK, STC1, LGALS8, ADAM17, SLC12A1, GCDH, TGM2, SLC34A1, ODC1, TINF2
